# miR-375 (seed UUGUUCG)

Organism: Homo sapiens
Source: TargetScanHuman 8.0
Method: default predictions from seed matches in 3' UTRs; a lower score predicts stronger repression

Members: hsa-miR-375 UUUGUUCGUUCGGCUCGCGUGA

Cumulative weighted context++ score -0.4 or lower (3):
- ELAVL4 (ELAV like RNA binding protein 4)
- C3orf38 (chromosome 3 open reading frame 38)
- SLC16A2 (solute carrier family 16 member 2)

Score from -0.4 to -0.2 (32):
- ISL2 (ISL LIM homeobox 2)
- PAX6 (paired box 6)
- CCDC39 (coiled-coil domain 39 molecular ruler complex subunit)
- MOB1A (MOB kinase activator 1A)
- UBE2E2 (ubiquitin conjugating enzyme E2 E2)
- FOXF1 (forkhead box F1)
- USPL1 (ubiquitin specific peptidase like 1)
- KCNE3 (potassium voltage-gated channel subfamily E regulatory subunit 3)
- LINC03042 (long independently transcribed non-coding RNA 3042)
- PIPOX (pipecolic acid and sarcosine oxidase)
- HOXA5 (homeobox A5)
- POU3F1 (POU class 3 homeobox 1)
- EIF4G3 (eukaryotic translation initiation factor 4 gamma 3)
- LRAT (lecithin retinol acyltransferase)
- YBX1 (Y-box binding protein 1)
- SHOX2 (SHOX homeobox 2)
- IFT20 (intraflagellar transport 20)
- CEPT1 (choline/ethanolamine phosphotransferase 1)
- MXI1 (MAX interactor 1, dimerization protein)
- LRP5 (LDL receptor related protein 5)
- PLEKHA3 (pleckstrin homology domain containing A3)
- ZFP36L2 (ZFP36 like 2 zinc finger CCCH-type)
- DESI1 (desumoylating isopeptidase 1)
- PAX2 (paired box 2)
- ATP1B1 (ATPase Na+/K+ transporting subunit beta 1)
- RPN1 (ribophorin I)
- GREM2 (gremlin 2, DAN family BMP antagonist)
- C19orf44 (chromosome 19 open reading frame 44)
- POU4F1 (POU class 4 homeobox 1)
- HNF1B (HNF1 homeobox B)
- PIP4P2 (phosphatidylinositol-4,5-bisphosphate 4-phosphatase 2)
- ATXN7 (ataxin 7)

Score weaker than -0.2, or not scored (269):
KLF8, LUC7L2, WNT8B, CCDC117, MED13, IFT74, ENAH, MTCL3, CNIH4, KLF4, RBM24, ADGRL1, AC140061.12, SOCS5, SYP, CCND2, BBOF1, INSR, ELK4, MSL2, SOX14, INSM1, AP5M1, KLHL3, CHD7,
KLF5, PTPN3, MAP3K1, RTF1, RNF126, KIAA1549L, GMFB, SLC7A11, ZBTB20, CHSY1, MYO9A, STX7, AP1S1, ACSL3, BACH2, CSRNP2, PIAS1, CSNK2A1, FZD4, SCN2B, SYTL3, RASSF8, OTP, TRPS1, BNC2,
MBNL1, AP1AR, MBNL3, PDGFC, COL4A4, MAPRE2, MAL2, SETBP1, TBC1D9, CDK5R1, QKI, SFXN1, CBX2, SLC4A4, ELAVL3, SERBP1, PALS1, CYP7B1, BCORL1, SHB, GRIN2B, HOXA3, HSPH1, ZFHX4, YAP1,
LHX9, FAM168B, SPAG9, CORO2A, ATXN7L1, WWC2, SYNJ2BP, HS3ST3B1, ZFPM2, PDK3, USP1, GALNT15, SOX21, ADAT2, IGSF10, TCF12, NDUFB9, EIF3H, NBEA, KLF12, GRIK2, FMC1-LUC7L2, PDE3A, LDLRAD4, GRM5,
NR5A2, CAST, TSC1, DIAPH2, NAT10, PLXNA4, SOCS4, KLHL9, EHMT1, JAK2, NLK, ZFYVE26, NCBP3, SP1, RBM27, EXT2, PDGFA, UNC13A, EIF4H, KCNJ3, PPARGC1B, AEBP2, VAT1L, SRRM3, TEAD1,
TSC22D2, CEP41, INSIG2, CCDC171, XPR1, AHR, SKI, HERPUD1, SAMTOR, PTPN4, VTI1A, BMPR2, RS1, PACSIN1, ABRAXAS2, OTUD7B, MEIS1, SEMA6D, UBE3A, ANKHD1, DPY19L3, SHANK3, MAP3K21, SACK1F, PURB,
DST, KLLN, ING5, NR6A1, MIER3, DLG3, PDE11A, RP11-1055B8.7, JUND, ANGEL2, SLC11A2, ATG2B, HOXD12, FRRS1, SOX6, SYPL2, AC006372.1, MSI1, GPR39, CPPED1, SOX12, DACH1, AKAP1, SGMS1, TIMM8A,
PDE4D, PDE5A, GATAD2A, SPRY3, YWHAB, RASSF4, EPB41L2, ABI2, KCNAB3, YWHAZ, ZRANB1, EBF3, PRDM16, ORMDL2, HNRNPD, PRP4K, FLG2, ERC1, MATR3, RBM47, ASCL1, PRKD1, IGFBP4, RNASEH2B, AKIRIN1,
TNPO1, CDIN1, MLLT1, ATG14, PITPNA, SDHAF3, PHLDA1, UBA2, GREB1L, RMDN3, NUFIP2, AGPS, RBPJ, SLC25A12, LYSMD3, GATA6, RGS16, DNAJC16, PATZ1, TCF4, IKZF4, ELAVL2, SETX, RORB, EMC3,
CTBP2, RBM48, CYB5B, HLCS, CDC37L1, PLPP3, ARL4C, TMEM65, NFIX, CREBZF, ZNF366, CADM1, AL117190.3, QTMAN, ATXN1, UST, NOTCH2, DIP2C, LMLN, SAR1A, SGIP1, ARAP2, GOSR1, FKBP5, SLC2A8,
NFIA, LINC02915, SLC31A1, SENP2, CEMIP, ARHGAP35, IKZF3, TMEM26, TNPO3, B3GAT2, HIVEP2, ARHGEF12, HAS2, EIF1, LSM12, CASZ1, VPS53, GPATCH2L, PDPK1
